Organism: Mus musculus
Source: miEAA, miRBase Seed family mature

microRNAs (1):
- mmu-miR-6981-3p

microRNA set: AACAGCC
